Organism: Homo sapiens
Source: Harmonizome dataset CTD Gene-Disease Associations
Set type: disease
Association: gene-disease associations by manual literature curation
Measurement: association by literature curation

Genes (1):
- GK (glycerol kinase)

Gene list: Hyperglycerolemia
Isolated glycerol kinase deficiency (GKD) is a very rare X-linked disorder of glycerol metabolism characterized biochemically by elevated plasma and urine glycerol levels, and clinically by variable neurometabolic manifestations, depending on the age of onset, and varying from a life-threatening childhood metabolic crisis to an asymptomatic adult form (infantile GKD, juvenile GKD, and adult GKD (see these terms)). (Orphanet Rare Disease Ontology, Orphanet_408)
Link: http://ctdbase.org/detail.go?type=disease&acc=MESH:C538138
